developmental and epileptic encephalopathy 25
Drosophila melanogaster, Alliance of Genome Resources disease annotations

A developmental and epileptic encephalopathy characterized by onset in early infancy of refractory seizures, global developmental delay with intellectual disability, persistent neurologic symptoms, and dental anomalies that has material basis in homozygous or compound heterozygous mutation in the SLC13A5 gene on chromosome 17p13.

Identifier: DOID:0080453
Synonyms: DEE25; developmental and epileptic encephalopathy 25 with amelogenesis imperfecta; early infantile epileptic encephalopathy 25; early infantile epileptic encephalopathy 25 with amelogenesis imperfecta; EIEE25; SLC13A5 citrate transporter disorder
Parent terms: is a early infantile epileptic encephalopathy; is a autosomal recessive disease; is a developmental and epileptic encephalopathy
Evidence codes: IEA electronic annotation

Associated genes (3):
- CG33934 (uncharacterized protein): implicated via orthology, IEA based on SLC13A5 (Hsa)
- Indy (I'm not dead yet): implicated via orthology, IEA based on SLC13A5 (Hsa)
- Indy-2 (I'm not dead yet 2): implicated via orthology, IEA based on SLC13A5 (Hsa)
